Organism: Caenorhabditis elegans
Source: WormEnrichr library KEGG 2019
Set type: genes taking part in a curated pathway

Genes (9):
hpd-1 C31H2.4 coq-6 coq-5 clk-1 acs-6 coq-2 tatn-1 coq-3

Gene list: Ubiquinone and other terpenoid-quinone biosynthesis
